Organism: Rattus norvegicus
Source: Rat Genome Database disease ontology annotations
Evidence codes: ISO sequence orthology

Genes annotated directly (1):
- Tnfrsf11b (TNF receptor superfamily member 11B): ISO from OMIM; ISO from ClinVar PMID:14672344

Disease: Paget disease of bone 5
A Paget's disease of bone that is characterized by short stature, progressive long bone deformities, fractures, vertebral collapse, skull enlargement, and hyperostosis with progressive deafness and that has material basis in osteoprotegerin deficiency caused by homozygous or compound heterozygous mutation in the TNFRSF11B gene on chromosome 8q24.
Identifier: DOID:0081368
Synonyms: chronic congenital idiopathic hyperphosphatasemia; familial idiopathic hyperphosphatasemia; familial idiopathic hyperphosphatasia; familial osteoectasia; hereditary hyperphosphatasia; hyperostosis corticalis deformans juvenilis
Parent terms: is a autosomal recessive disease; is a Paget disease of bone
